Organism: Homo sapiens
Source: Harmonizome dataset PFOCR Pathway Figure Associations 2024
Set type: pathway
Association: protein-pathway associations extracted from figures in published literature
Measurement: association by literature curation

Genes (9):
- SOCS3 (suppressor of cytokine signaling 3)
- RELA (RELA proto-oncogene, NF-kB subunit)
- TNF (tumor necrosis factor)
- FAS (Fas cell surface death receptor)
- LMNA (lamin A/C)
- CASP4 (caspase 4)
- JAK2 (Janus kinase 2)
- TLR2 (toll like receptor 2)
- NFKB2 (nuclear factor kappa B subunit 2)

Gene list: PMC2383880__F7
A logic-based diagram of signalling pathways central to macrophage activation. (Pathway Figure Optical Character Recognition, )
Study: PMC2383880
Link: https://pfocr.wikipathways.org/figures/PMC2383880__F7.html
